HIVEP3 (HIVEP zinc finger 3)
Homo sapiens, ChEA3 tissue library, brain

Content: genes co-expressed with the factor in samples of this tissue

Co-expressed genes (300):
RGS6, SIPA1L1, ST8SIA5, CACNA1C, CHD5, CACNA1B, JAKMIP3, PSG10P, TRIM9, SPTBN4, MTUS2, UNC80, CSMD2, GABBR2, PCLO, DLGAP2, CIT, NPIPB5, CACNA1I, TRANK1, KCNB1, RP11-1267H10.3, ANKRD24, KCNT1, R3HDM1,
FAM153B, ETV5, RIMBP2, C4orf50, ARHGAP26, CSMD1, DOCK3, TSPYL2, UNC13A, SYNJ2, IMPDH1P11, FAM153A, MT-CYB, AC026369.1, SYNM, USP17L2, ITPRID2, SZT2, AAK1, KRTAP5-1, FMN1, PITPNM2, MICAL3, CES4A, SLC22A24,
ANKRD30BL, KCND3, KCNH1, ZDHHC11B, PDE4DIP, GOLGA8A, DLGAP1, TSPOAP1, SLC22A8, GPR158, JADE2, SH3PXD2A, NTRK3, MICAL2, STUM, RP11-652G5.2, AC011330.5, MUC6, GRIN1, SPRY2, HYDIN2, CH17-472G23.4, CACNA1A, DNAH1, KCNMA1,
SEMA6D, NWD2, PRSS51, PMP22, USP17L11, CACNG8, MTATP6P11, HECTD4, CD44, KSR2, FAM135B, ARHGEF3, RP11-216M21.1, BSN, AP3B2, CORO2B, RP13-36G14.3, SHANK2, NRG3, EPB41L4B, SYCE1, RASGRF2, NPAS2, RP1-130L23.1, BMAL1,
KIAA1549L, RP5-926E3.1, TNRC18P1, CCDC144A, RP11-1212A22.1, RHOJ, DGKG, LRFN5, VIPR1, SBF1P1, YJEFN3, COL24A1, GPS2P2, STX1A, ZFYVE28, ANK1, DLGAP3, USP17L24, USP17L25, USP17L26, NDP, KALRN, SORBS1, MAGI2, ARHGAP21,
SHANK1, TANC2, JAKMIP1, GOLGA8B, DSCAML1, GRIA3, AHNAK2, NFAT5, RASGRF1, ATP2B3, TNIK, RAP1GAP, PRKCE, FAM241A, NETO1, SYNE1, CCDC136, SMARCA2, NR3C1, MFAP1P1, CFLAR, VPS13D, XAF1, HRNR, ADAM32,
TMEM132B, PPIP5K1, SNX18P4, ADGRB3, MPRIP, SCN8A, ERICH3, RPAP2, PDZD2, GRM7, DENND3, PITPNM3, C11orf87, PLCH2, LYST, AP000438.4, TMEM132D, NOPCHAP1, PPFIA4, PKNOX2, RP11-10G15.4, KIAA1328, GIT2, FAM90A11, ATXN1,
PCDH1, MTCL1, ATP2B2, ANKS1B, MYO16, CCDC144BP, MLIP, RP11-536C10.3, HIVEP2, ABCC8, CCPG1, SCN1A, CD59, NCOR2, PSG11, RCAN1, DRC4, ATXN3, TSPAN7, DPY19L2P1, MACF1, GRIK2, MROH1, CPNE4, GPR61,
NPIPA1, SHISA9, TRIO, NFASC, BRINP2, EPB41L2, MFAP3L, SATB2, PNPLA7, HRH2, EPCIP, TAOK3, ZBTB38, DCLK1, STXBP5L, AKAP12, KYNU, AC068279.3, GPRASP1, SLC1A3, PI4KA, SCD5, OR13J1, CA12, INPP4A,
ARFGEF3, KMT2D, OPTN, FRK, DPP6, SYT7, GRIA2, PEAK1, AC005477.1, LRRK1, LMTK3, RPS6KL1, ARSJ, ARHGAP31, PCDH10, DLG2, ITPR1, GARNL3, CTD-2146O16.1, IQSEC2, MYRIP, CRACDL, MRTFB, CAPRIN2, SRCIN1,
SPRY4, HCN1, RGL1, ERC2, PPFIA2, CAMK2D, CHRM3, MIPOL1, PKD1P5, SMG1, TACC1, ADAM20P1, OSBP2, NFIC, ANK3, RYR2, TTBK1, RAB31, FBXO15, RAP1GAP2, CALB1, GRAMD1B, DNM3, SNTG1, FAM90A20,
ADCY1, SOD2, ARHGEF7, ATP8A2, AJAP1, SLC4A10, NPM2, ETV1, CCDC57, NAV2, LMO7, CACNB2, RTN4, DOCK9, CPEB4, BEND6, TTN, PTPRT, TRPM2, GRIN2B, RYR1, KCNS2, SNX32, SFT2D2, UNC79
